# segregation

Organism: Homo sapiens
Source: Harmonizome dataset Phosphosite Textmining Biological Term Annotations
Set type: biological term
Association: protein-biological term associations by occurrence of biological term in abstracts of publications describing phosphosite on protein
Measurement: association by text-mining

Genes (83):
ECT2, KIF2C, BRF1, CUEDC2, MCM2, RALA, NINL, AURKC, MYBBP1A, SMC1A, CDK1, MAP2K1, ZAP70, LATS2, PITPNM1, CLASP2, H3-3A, BIRC5, KIZ, CDCA8, TTK, H3C1, NDC80, CENPA, CHEK2,
DNM2, AURKB, SPAG5, BUB1B, SUGT1, MAP9, AXIN1, RPTOR, PLK1, CKAP2, SGO1, CASQ1, MTOR, DES, STAG2, LLGL2, LLGL1, CENPT, PTK2, PRC1, DNM1L, KIF23, ESPL1, DIAPH2, STK3,
POLR2A, TP53, CDCA5, PBK, DSN1, PLCG1, CDC20, CENPU, PRKAA1, MAPT, CHEK1, CCNB1, SMC3, VIM, H3-3B, GPSM2, BLM, RB1, NCAPH, RAF1, AURKA, DLG1, TEX14, RAD9A, TOP2A,
PTTG1, CEP250, BORA, MAD2L1, CDC6, INCENP, KNL1, TRIOBP
